GO term: histone deubiquitinase activity
Species: Xenopus laevis
Database: Gene Ontology annotations
Description: A deubiquitinase that cleaves ubiquitin from a histone protein to which it is conjugated.
Identifier: GO:0140934
Parent terms: is a deubiquitinase activity; is a histone modifying activity
Child terms with annotated genes: histone H2A deubiquitinase activity (1)
Aspect: molecular function
Evidence codes: IEA electronic annotation

Genes annotated directly (3):
- mindy1.L (MINDY lysine 48 deubiquitinase 1 L homeolog): enables, IEA
- mindy2.L (to MINDY lysine 48 deubiquitinase 2 L homeolog): enables, IEA
- mindy2.S (to MINDY lysine 48 deubiquitinase 2 S homeolog): enables, IEA

Further genes annotated to more specific terms (1):
- mysm1.L (Myb like, SWIRM and MPN domains 1 L homeolog)
